Gene set: regulation of protein phosphorylation (GO:0001932)
Species: Drosophila melanogaster
Database: FlyEnrichr library GO Biological Process 2018
Set type: genes annotated to a Gene Ontology biological process

Genes (48):
- Actbeta (Activin-beta)
- Alk (Anaplastic lymphoma kinase)
- Atg17 (Autophagy-related 17)
- boss (bride of sevenless)
- CDK2AP1 (CDK2-associated protein 1)
- CG32568 (uncharacterized protein)
- CG5808 (uncharacterized protein)
- CG6345 (uncharacterized protein)
- CG8312 (uncharacterized protein)
- CG9286 (uncharacterized protein)
- chinmo (Chronologically inappropriate morphogenesis)
- CycE (Cyclin E)
- dap (dacapo)
- daw (dawdle)
- dco (discs overgrown)
- dpp (decapentaplegic)
- gbb (glass bottom boat)
- gig (gigas)
- Hrs (Hepatocyte growth factor regulated tyrosine kinase substrate)
- InR (Insulin-like receptor)
- lic (licorne)
- mav (maverick)
- mbt (mushroom bodies tiny)
- Mekk1 (Mekk1)
- Mer (Merlin)
- mts (microtubule star)
- myo (myoglianin)
- Nrk (Neurospecific receptor kinase)
- p38b (p38b MAP kinase)
- Pak (p21-activated kinase)
- Pak3 (Pak3)
- par-1 (par-1)
- park (parkin)
- per (period)
- Rack1 (Receptor of activated protein kinase C 1)
- raptor (raptor)
- RhoGAP5A (Rho GTPase activating protein at 5A)
- Rok (Rho kinase)
- Ror (Ror)
- scw (screw)
- sev (sevenless)
- shi (shibire)
- Sin1 (SAPK-interacting protein 1)
- Ssrp (Structure specific recognition protein)
- svr (silver)
- mTor (mechanistic Target of rapamycin)
- wdb (widerborst)
- wrd (well-rounded)
